protein histidine kinase activity
Candida tropicalis MYA-3404, Gene Ontology annotations

Catalysis of the reaction: ATP + protein L-histidine = ADP + protein phospho-L-histidine.

Identifier: GO:0004673
Synonyms: histidine kinase activity; protein-histidine kinase activity
Parent terms: is a protein kinase activity; is a phosphotransferase activity, nitrogenous group as acceptor
Child terms with annotated genes: phosphorelay sensor kinase activity (3)
Aspect: molecular function
Evidence codes: IEA electronic annotation

Genes annotated directly (2):
- NIK1 (Nik1p): enables, IEA
- SLN1 (Sln1p): enables, IEA

Further genes annotated to more specific terms (1):
CHK1
